# LMAN1

Organism: Homo sapiens
Source: miEAA, miRTarBase mature

microRNAs (37):
hsa-miR-215-5p hsa-miR-1250-3p hsa-miR-483-3p hsa-miR-548j-3p hsa-miR-6072 hsa-miR-548aj-3p hsa-miR-4727-3p hsa-miR-3156-3p hsa-miR-1260b hsa-miR-153-5p hsa-miR-192-5p hsa-miR-18a-3p hsa-miR-181d-5p hsa-miR-122b-5p hsa-miR-5582-3p hsa-miR-34a-3p hsa-miR-3148 hsa-miR-873-5p hsa-miR-7-1-3p hsa-miR-548ae-3p hsa-miR-181b-5p hsa-miR-181c-5p hsa-miR-4460 hsa-miR-188-3p hsa-miR-5688
hsa-miR-4668-5p hsa-miR-181a-5p hsa-miR-548am-3p hsa-miR-4446-5p hsa-miR-1260a hsa-miR-548ah-3p hsa-miR-495-3p hsa-miR-548aq-3p hsa-miR-548x-3p hsa-miR-4301 hsa-miR-7-2-3p hsa-miR-6891-3p
